Relations of Saccharomyces cerevisiae SPC25 in curated interaction databases, through Pathway Commons

SPC25 interacts with ADA2 (IntAct/BioGRID) [PMID 17634282, 18719252]; CCR4 (BioGRID) [PMID 29158339]; CNN1 (IntAct/BioGRID) [PMID 17634282, 22561345, 22561346, 23334295, 25716979]; DIA4 (BioGRID) [PMID 22875988]; DSN1 (IntAct/BioGRID) [PMID 14565975, 17634282, 21107429, 23334295, 23589891, 24930965 and 3 more]; MED6 (BioGRID) [PMID 17634282]; NDC80 (IntAct/BioGRID) [PMID 11179222, 11266451, 11952896, 14565975, 14633972, 15809444 and 8 more]; NOP53 (BioGRID) [PMID 22875988]; NSL1 (IntAct/BioGRID) [PMID 23334295, 24930965]; NUF2 (IntAct/BioGRID) [PMID 11179222, 11266451, 15809444, 16429126, 16554755, 22875988 and 2 more]; PAN3 (IntAct/BioGRID) [PMID 18719252]; PEX5 (BioGRID) [PMID 17634282]; SLF1 (BioGRID) [PMID 22271760]; SPC24 (IntAct/BioGRID) [PMID 9520439, 11087867, 11179222, 11266451, 11805837, 11952896 and 18 more]; SRP54 (BioGRID) [PMID 21765803]; SWI5 (BioGRID) [PMID 17634282]; UBR2 (BioGRID) [PMID 23408894]; VPS52 (BioGRID) [PMID 22875988].
SPC25 is in a complex with NDC80 (IntAct) [PMID 12925767, 14681455, 15509863, 15661517]; NUF2 (IntAct) [PMID 12925767, 14681455, 15509863, 15661517]; SPC24 (IntAct) [PMID 12925767, 14681455, 15509863, 15661517].